Compound: SALIRASIB
Species: Homo sapiens
Database: Probes & Drugs

Targets (24):
- BLM (BLM RecQ like helicase): biochemical pActivity 4.5
- CDK2 (cyclin dependent kinase 2): biochemical pActivity 5.51
- CHRM1 (cholinergic receptor muscarinic 1): biochemical pActivity 7.35
- CYP1A2 (cytochrome P450 family 1 subfamily A member 2): biochemical pActivity 4.9
- CYP2C9 (cytochrome P450 family 2 subfamily C member 9): biochemical pActivity 4.9
- CYP3A4 (cytochrome P450 family 3 subfamily A member 4): biochemical pActivity 4.5
- FTL (ferritin light chain): biochemical pActivity 4.45
- GMNN (geminin DNA replication inhibitor): biochemical pActivity 4.95
- HIF1A (hypoxia inducible factor 1 subunit alpha): biochemical pActivity 4.6
- HRAS (HRas proto-oncogene, GTPase): inhibitor; drug target
- HSD17B10 (hydroxysteroid 17-beta dehydrogenase 10): biochemical pActivity 4.85
- ICMT (isoprenylcysteine carboxyl methyltransferase): biochemical pActivity 4.59
- KRAS (KRas proto-oncogene, GTPase): inhibitor; drug target
- LMNA (lamin A/C): biochemical pActivity 8.4
- MAPT (microtubule associated protein tau): biochemical pActivity 4.4
- MTOR (mechanistic target of rapamycin kinase): modulator
- NFKB1 (nuclear factor kappa B subunit 1): biochemical pActivity 8.49
- NFO: biochemical pActivity 4.65
- NRAS (NRAS proto-oncogene, GTPase): inhibitor; drug target
- PHKA2 (phosphorylase kinase regulatory subunit alpha 2): biochemical pActivity 4.5
- POLB (DNA polymerase beta): biochemical pActivity 4.5
- RECQL (RecQ like helicase): biochemical pActivity 4.8
- TRPA1 (transient receptor potential cation channel subfamily A member 1): activator; biochemical pActivity 5.3; cellular pActivity 5.31
- TSHR (thyroid stimulating hormone receptor): biochemical pActivity 4.4
